CDC42 signaling events
Mus musculus, NCI-Nature Pathway Interaction Database, Enrichment Map gene sets

Note: members projected from human orthologs

Genes (67):
Cdh1, Vav2, Hes5, Cdc42bpa, Braf, Pik3ca, Rasgrf1, Yes1, Limk2, Exoc7, Pak4, Iqgap1, Apc, Map3k11, Raf1, Mapk1, Arpc5, Mtor, Map3k1, Arpc1b, Map2k3, Prkcz, Myl2, Iqgap3, Jun,
Pax6, Wasl, Map2k4, Ctnnb1, Pard6a, Limk1, Diaph3, Gsk3b, Pik3r1, Atf2, Pak1, Hras, Cbl, Pld1, Baiap2, Eps8, Tiam1, Tnk2, Arhgdia, Rac1, Bcar1, Mapk8, Arhgef7, Septin2, Actr3,
Mapk3, Prkce, Src, Pak2, Mapk14, Arpc3, Mapk9, F2rl2, Arhgef6, Actr2, Cfl1, Ctnna1, Dlg1, Map2k7, Arpc4, Arpc2, Map2k6
